Organism: Canis lupus familiaris
Source: Gene Ontology annotations
Aspect: biological process
Evidence codes: IEA electronic annotation

Genes annotated directly (1):
- TGFB3 (transforming growth factor beta 3): involved in, IEA

GO term: positive regulation of tight junction disassembly
Any process that activates or increases the frequency, rate or extent of tight junction disassembly.
Identifier: GO:1905075
Synonyms: positive regulation of occluding cell junction disassembly; positive regulation of occluding junction disassembly; up regulation of occluding cell junction disassembly; up regulation of tight junction disassembly; up-regulation of occluding cell junction disassembly; up-regulation of tight junction disassembly
Parent terms: is a positive regulation of cellular component organization; is a regulation of tight junction disassembly
Regulates: positively regulates tight junction disassembly
